Organism: Rattus norvegicus
Source: Alliance of Genome Resources disease annotations
Evidence codes: IEA electronic annotation; IEP expression pattern

Associated genes (4):
- Igf1 (insulin-like growth factor 1): marker, IEP PMID:16111879
- Slc19a1 (solute carrier family 19 member 1): implicated via orthology, IEA based on folt-1 (Cel)
- Slc19a2 (solute carrier family 19 member 2): implicated via orthology, IEA based on folt-1 (Cel)
- Slc19a3 (solute carrier family 19 member 3): implicated via orthology, IEA based on folt-1 (Cel)

Further genes annotated to more specific terms (1):
- Slc46a1 (solute carrier family 46 member 1)

Disease: folic acid deficiency anemia
A nutritional deficiency disease that is characterized by a decrease in red blood cells due to lack of folate, has material basis in insufficient folic acid in diet, hemolytic anemia, alcoholism, and/or certain medicines.
Identifier: DOID:14026
Synonyms: folate-deficiency anaemia; folate-deficiency anemia; folate-deficient megaloblastic anaemia; folic acid deficiencies; folic acid deficiency; folic acid deficiency anaemia
Parent terms: is a anemia; is a Vitamin B Deficiency
Child terms with annotated genes: hereditary folate malabsorption (1)
